Gene set: MP_ABNORMAL_LYMPH_NODE_CELL_RATIO
Species: Mus musculus
Database: MSigDB 2026.2.Mm, Mammalian Phenotype Ontology
Description: deviation from the standard ratios of lymph node cell subpopulations compared to control samples
Exact source: MP:0008828

Members (22):
- Aicda (activation-induced cytidine deaminase)
- B4gat1 (beta-1,4-glucuronyltransferase 1)
- C9orf72 (C9orf72, member of C9orf72-SMCR8 complex)
- Cbl (Cbl proto-oncogene)
- Cd74 (CD74 antigen (invariant polypeptide of major histocompatibility complex, class II antigen-associated))
- Ctla4 (cytotoxic T-lymphocyte-associated protein 4)
- Cyrib (CYFIP related Rac1 interactor B)
- Esr1 (estrogen receptor 1 (alpha))
- Fas (Fas cell surface death receptor)
- H2-Ab1 (histocompatibility 2, class II antigen A, beta 1)
- Hmox1 (heme oxygenase 1)
- Ifng (interferon gamma)
- Lat (linker for activation of T cells)
- Nfkbiz (nuclear factor of kappa light polypeptide gene enhancer in B cells inhibitor, zeta)
- Npy1r (neuropeptide Y receptor Y1)
- Rassf5 (Ras association (RalGDS/AF-6) domain family member 5)
- Spta1 (spectrin alpha, erythrocytic 1)
- Tnf (tumor necrosis factor)
- Tom1l2 (target of myb1-like 2 (chicken))
- Traf1 (TNF receptor-associated factor 1)
- Vav1 (vav guanine nucleotide exchange factor 1)
- Zap70 (zeta-chain (TCR) associated protein kinase)
